GO term: HULC complex
Species: Bos taurus
Database: Gene Ontology annotations
Description: A ubiquitin ligase complex that contains two RING finger proteins, which have ubiquitin ligase activity, in addition to a protein with ubiquitin-conjugating enzyme activity; catalyzes the ubiquitination of histone H2B at lysine 119 (or the equivalent residue). In Schizosaccharomyces the subunits are Rhp6, Shf1, Brl2/Rfp1 and Brl1/Rfp2.
Identifier: GO:0033503
Parent terms: is a ubiquitin ligase complex; is a ubiquitin conjugating enzyme complex; part of chromatin
Aspect: cellular component
Evidence codes: IBA biological aspect of ancestor; IEA electronic annotation; ISS sequence or structural similarity

Genes annotated directly (5):
- UBE2B (ubiquitin conjugating enzyme E2 B): part of, ISS; IBA
- RNF40 (ring finger protein 40): part of, IEA
- UBE2U (ubiquitin conjugating enzyme E2 U): part of, IBA
- UBE2A (ubiquitin conjugating enzyme E2 A): part of, IEA
- RNF20 (ring finger protein 20): part of, ISS; IBA
